Organism: Rattus norvegicus
Source: Gene Ontology annotations
Aspect: molecular function
Evidence codes: IBA biological aspect of ancestor; IEA electronic annotation; ISO sequence orthology

Genes annotated directly (2):
- Ttll3 (tubulin tyrosine ligase like 3): enables, IEA; ISO
- Ttll8 (tubulin tyrosine ligase like 8): enables, IBA; IEA; ISO

GO term: protein-glycine ligase activity, initiating
Catalysis of the posttranslational transfer of a glycine residue to the gamma-carboxyl group(s) of one or more specific glutamate residues on a target protein.
Identifier: GO:0070736
Synonyms: protein glycylase activity, initiating
Parent terms: is a protein-glycine ligase activity
